Compounds and their targets, DrugCentral
Organism: Methanothermobacter thermautotrophicus (strain ATCC 29096 / DSM 1053 / JCM 10044 / NBRC 100330 / Delta H)

acetazolamide: Carbonic anhydrase (Q50565; pKi 4.92; enzyme)
azaribine: Orotidine 5'-phosphate decarboxylase (pyrF; pKi 4.96; enzyme)
celecoxib: Carbonic anhydrase (Q50565; pKi 4.41; enzyme)
dorzolamide: Carbonic anhydrase (Q50565; pKi 4.51; enzyme)
ethoxzolamide: Carbonic anhydrase (Q50565; pKi 5.27; enzyme)
mafenide: Carbonic anhydrase (Q50565; pKi 4.55; enzyme)
methazolamide: Carbonic anhydrase (Q50565; pKi 4.49; enzyme)
sulfanilamide: Carbonic anhydrase (Q50565; pKi 4.24; enzyme)
topiramate: Carbonic anhydrase (Q50565; pKi 4.63; enzyme)
valdecoxib: Carbonic anhydrase (Q50565; pKi 4.21; enzyme)
